Organism: Homo sapiens
Source: Harmonizome dataset GeneRIF Biological Term Annotations
Set type: biological term
Association: gene-biological term associations from literature-supported statements describing functions of genes
Measurement: association by literature curation

Genes (24):
CUL3, TBCB, AURKB, KIF23, MYL2, NUDC, KIF2A, KIF20A, RHOD, KIF4A, CCDC69, KLHL21, PLK1, KRT4, MOB1A, MYL12B, INCENP, PRC1, CDCA4, MYLK, PRKAA1, ROCK1, ECT2, CDK1

Gene set: midzone
